Gene set: list Bcell
Species: Homo sapiens
Database: Enrichr library Enrichr Users Contributed Lists 2020
Set type: gene lists contributed by users
Resource: https://maayanlab.cloud/Enrichr

Genes (59):
CCR5, CD14, CD2, CD276, CD28, CD36, CD3D, CD3E, CD96, CLEC4A, CR1, CR1L, CXCR2, FCGR1A, FCGR1BP, FCGR2A, FCGR2B, FCGR2C, FGFR2, FLT3LG, ICAM4, ICOS, IFITM1, IFITM3, IL2RG,
ITGAL, KIR2DL1, KIR2DL2, KIR2DL3, KIR2DL4, KIR2DL5A, KIR2DL5B, KIR2DP1, KIR2DS1, KIR2DS2, KIR2DS3, KIR2DS4, KIR2DS5, KIR3DL1, KIR3DL2, KIR3DL3, KIR3DP1, KIR3DS1, LEPR, LILRA1, LILRA2, LILRA3, LILRA4, LILRA6, LILRB1,
LILRB2, LILRB5, LY96, PECAM1, SELL, SELPLG, SIRPB1, SIRPG, TNFRSF1B
